Bovine rotavirus strain NCDV/G6: curated Gene Ontology annotations
Source: UniProt-GOA
Evidence codes: EXP inferred from experiment

host cell rough endoplasmic reticulum membrane (cellular component, GO:0044169)
- P08434 (Non-structural glycoprotein 4): located in, EXP PMID:2548854
